Organism: Rattus norvegicus
Source: Gene Ontology annotations
Aspect: biological process
Evidence codes: IBA biological aspect of ancestor; IDA direct assay; IEA electronic annotation; IMP mutant phenotype; ISO sequence orthology; ISS sequence or structural similarity; TAS traceable author statement

Genes annotated directly (20):
- Abcd3 (ATP binding cassette subfamily D member 3): involved in, ISS; IEA; ISO
- Acaca (acetyl-CoA carboxylase alpha): involved in, IDA PMID:11735100; IEA; IBA; ISO
- Acacb (acetyl-CoA carboxylase beta): acts upstream of or within, ISO | involved in, IEA
- Acly (ATP citrate lyase): involved in, IDA PMID:11735100; IBA; ISO
- Acsf3 (acyl-CoA synthetase family member 3): involved in, IBA; IEA; ISO
- Acsl3 (acyl-CoA synthetase long-chain family member 3): involved in, IDA PMID:8663269
- Acsm3 (acyl-CoA synthetase medium-chain family member 3): acts upstream of or within, ISO | involved in, IBA
- Cbr4 (carbonyl reductase 4): involved in, ISS; IBA; IEA; ISO
- Fasn: acts upstream of or within, ISO | involved in, IDA PMID:15715522; IEA; IBA
- Hsd17b8 (hydroxysteroid (17-beta) dehydrogenase 8): involved in, ISS; IBA; IEA; ISO
- Lipc (lipase C, hepatic type): involved in, IBA; ISO
- Lpl (lipoprotein lipase): involved in, IBA; ISO
- Mcat (malonyl-CoA-acyl carrier protein transacylase): involved in, IBA; IEA; ISO
- Mlycd (malonyl-CoA decarboxylase): involved in, IMP PMID:15105298; IEA; IBA; ISO
- Oxsm (3-oxoacyl-ACP synthase, mitochondrial): involved in, IEA; IBA
- Pla2g1b (phospholipase A2 group IB): involved in, IDA PMID:1918029; ISO
- Scd (stearoyl-CoA desaturase): acts upstream of or within, ISO | involved in, TAS PMID:12896875; IEA
- Scd2 (stearoyl-Coenzyme A desaturase 2): involved in, TAS PMID:16207839; IEA
- Scd4 (stearoyl-coenzyme A desaturase 4): acts upstream of or within, ISO | involved in, IEA
- Scp2 (sterol carrier protein 2): acts upstream of or within, ISO | involved in, ISO

Genes annotated directly: involved in, IEA (13):
- ENSRNOG00000070521
- Hacd3 (3-hydroxyacyl-CoA dehydratase 3)
- Fads3
- Elovl7
- Fads2b
- Tecr (trans-2,3-enoyl-CoA reductase)
- Hsd17b12 (hydroxysteroid (17-beta) dehydrogenase 12)
- Pecr (peroxisomal trans-2-enoyl-CoA reductase)
- Elovl4
- Elovl6
- Scd3 (stearoyl-coenzyme A desaturase 3)
- Elovl1
- Ndufab1 (NADH:ubiquinone oxidoreductase subunit AB1)

Genes annotated directly: acts upstream of or within, ISO (4):
- Armc5 (armadillo repeat containing 5)
- Hnf1a (HNF1 homeobox A)
- Fabp1
- Acsm1 (acyl-CoA synthetase medium-chain family member 1)

Genes annotated directly: involved in, ISO (9):
Acox1, Acsl4, Abcd1, Elovl2, Acot8, Acaa1a, Acaa1b, Acsl1, Hsd17b4

Genes annotated directly: involved in, IBA (7):
- Pnliprp2 (pancreatic lipase related protein 2)
- Acsm4 (acyl-CoA synthetase medium-chain family member 4)
- Acsm5 (acyl-CoA synthetase medium-chain family member 5)
- Acsm2 (acyl-CoA synthetase medium-chain family member 2)
- Lipg (lipase G, endothelial type)
- Pnlip (pancreatic lipase)
- Pnliprp1 (pancreatic lipase-related protein 1)

Genes annotated directly: involved in, IEA; ISO (6):
Abcd2, Ehhadh, Elovl5, Fads1, Fads2, Tmem135

Further genes annotated to more specific terms (59):
- AABR07054614.1
- Abhd1 (abhydrolase domain containing 1)
- Abhd2 (abhydrolase domain containing 2, acylglycerol lipase)
- Abhd3 (abhydrolase domain containing 3, phospholipase)
- Acot7 (acyl-CoA thioesterase 7)
- Acsbg1 (acyl-CoA synthetase bubblegum family member 1)
- Acsbg2 (acyl-CoA synthetase bubblegum family member 2)
- Acsbg3 (acyl-CoA synthetase bubblegum family member 3)
- Acss1 (acyl-CoA synthetase short-chain family member 1)
- Acss2 (acyl-CoA synthetase short-chain family member 2)
- Akr1c8 (aldo-keto reductase family 1 member C8)
- Alox12 (arachidonate 12-lipoxygenase, 12S type)
- Alox12b (arachidonate 12-lipoxygenase, 12R type)
- Alox15 (arachidonate 15-lipoxygenase)
- Alox15b (arachidonate 15-lipoxygenase, type B)
- Alox5 (arachidonate 5-lipoxygenase)
- Aloxe3 (arachidonate epidermal lipoxygenase 3)
- Asah2 (N-acylsphingosine amidohydrolase 2)
- Bdkrb1 (bradykinin receptor B1)
- Cd74 (CD74 molecule)
- Cthrc1 (collagen triple helix repeat containing 1)
- Daglb (diacylglycerol lipase, beta)
- Decr2 (2,4-dienoyl-CoA reductase 2)
- Elovl3
- Gstm1 (glutathione S-transferase mu 1)
- Gstm2 (glutathione S-transferase mu 2)
- Gstm4 (glutathione S-transferase mu 4)
- Gstm7 (glutathione S-transferase, mu 7)
- Gstp1 (glutathione S-transferase pi 1)
- Hacd1 (3-hydroxyacyl-CoA dehydratase 1)
- Hacd2 (3-hydroxyacyl-CoA dehydratase 2)
- Hacd4 (3-hydroxyacyl-CoA dehydratase 4)
- Hpgds (hematopoietic prostaglandin D synthase)
- Lias (lipoic acid synthetase)
- Ltc4s (leukotriene C4 synthase)
- Mif (macrophage migration inhibitory factor)
- Myo5a (myosin VA)
- Olah (oleoyl-ACP hydrolase)
- Pla2g10 (phospholipase A2, group X)
- Pla2g4a (phospholipase A2 group 4A)
- Pla2g4f (phospholipase A2, group IVF)
- Plp1 (proteolipid protein 1)
- Pnpla8 (patatin like domain 8, phospholipase A2)
- Prxl2b (peroxiredoxin like 2B)
- Ptgds (prostaglandin D2 synthase)
- Ptges (prostaglandin E synthase)
- Ptges2 (prostaglandin E synthase 2)
- Ptges3 (prostaglandin E synthase 3)
- Ptges3l (prostaglandin E synthase 3 like)
- Ptges3l1 (prostaglandin E synthase 3-like 1)
- Ptgis (prostaglandin I2 synthase)
- Ptgs1 (prostaglandin-endoperoxide synthase 1)
- Ptgs2 (prostaglandin-endoperoxide synthase 2)
- Qki (QKI, KH domain containing RNA binding)
- Sco1 (synthesis of cytochrome C oxidase 1)
- Sigmar1 (sigma non-opioid intracellular receptor 1)
- Sphk1 (sphingosine kinase 1)
- Tbxas1 (thromboxane A synthase 1)
- Tecrl (trans-2,3-enoyl-CoA reductase-like)

GO term: fatty acid biosynthetic process
The chemical reactions and pathways resulting in the formation of a fatty acid, any of the aliphatic monocarboxylic acids that can be liberated by hydrolysis from naturally occurring fats and oils. Fatty acids are predominantly straight-chain acids of 4 to 24 carbon atoms, which may be saturated or unsaturated; branched fatty acids and hydroxy fatty acids also occur, and very long chain acids of over 30 carbons are found in waxes.
Identifier: GO:0006633
Synonyms: fatty acid anabolism; fatty acid biosynthesis; fatty acid formation; fatty acid synthesis
Parent terms: is a fatty acid metabolic process; is a lipid biosynthetic process; is a monocarboxylic acid biosynthetic process
Child terms with annotated genes: unsaturated fatty acid biosynthetic process (47); lipoate biosynthetic process (1); fatty acid elongation (14); long-chain fatty acid biosynthetic process (22); very long-chain fatty acid biosynthetic process (14); short-chain fatty acid biosynthetic process (3); medium-chain fatty acid biosynthetic process (6); monounsaturated fatty acid biosynthetic process (4)
